# muscle cell of abdominal 1 lateral transverse muscle 2

Organism: Drosophila melanogaster
Source: FlyBase phenotype annotations (phenotypic class, or the anatomical structure affected)

Any muscle cell (FBbt:00005074) that is part of some abdominal 1 lateral transverse muscle 2 (FBbt:00058496).

Genes whose perturbation gives this phenotype (3):
- Dr (Drop): Dr<Δ68> PMID:9486795
- drl (derailed): drl<R300> PMID:8787750; drl<R343> PMID:8787750
- insc (inscuteable): insc<P8> PMID:7615665

Identifier: FBbt:00000676
Synonyms: A1 LT2 cell
Parent terms: is a muscle cell of A1-7 lateral transverse muscle 2; is a abdominal 1 lateral transverse muscle cell; part of abdominal 1 lateral transverse muscle 2
